ANXA2 (Homo sapiens): relations recorded in curated interaction databases

ANXA2 interacts with AAR2 (BioGRID) [PMID 28515276]; ACE2 (BioGRID) [PMID 36057605, 36584595]; ACLY (BioGRID) [PMID 35831314]; ACOT7 (BioGRID) [PMID 35008187]; ACTA1 (BioGRID) [PMID 21963895]; ACTB (IntAct) [PMID 15047060]; ACTBL2 (BioGRID) [PMID 35977942]; ADIPOR2 (BioGRID) [PMID 35993436]; AGR2 (BioGRID) [PMID 30575818, 31436131]; AHCY (IntAct/BioGRID) [PMID 28877994, 35831314]; AHNAK (IntAct/BioGRID) [PMID 30021884, 35831314]; AHNAK2 (IntAct/BioGRID) [PMID 28514442, 33961781, 35977942]; AIFM1 (BioGRID) [PMID 35831314]; AIMP2 (BioGRID) [PMID 35546148]; AKAP13 (IntAct/BioGRID) [PMID 32203420]; AKT1 (IntAct/BioGRID) [PMID 31980649]; ALDH3A1 (BioGRID) [PMID 31436131]; ANG (IntAct) [PMID 24457100]; ANLN (BioGRID) [PMID 31586073]; ANP32A (BioGRID) [PMID 24981860]; ANXA1 (IntAct) [PMID 15047060]; ANXA11 (BioGRID) [PMID 26344197]; ANXA13 (IntAct/BioGRID) [PMID 26186194, 28514442, 33961781]; ANXA5 (BioGRID) [PMID 24981860]; ANXA6 (IntAct) [PMID 15047060].
ANXA2 interacts with APOH (BioGRID/HPRD) [PMID 10809787]; APP (BioGRID) [PMID 21832049]; ARF6 (IntAct) [PMID 17353931]; ARG1 (BioGRID) [PMID 24981860]; ARHGAP21 (IntAct/BioGRID) [PMID 32203420]; ARRB1 (IntAct/BioGRID) [PMID 17620599]; ARRB2 (IntAct/BioGRID) [PMID 17620599]; ASB9 (BioGRID) [PMID 24337577]; ASXL1 (BioGRID) [PMID 36180891]; ASXL2 (BioGRID) [PMID 36180891]; ATP4A (BioGRID) [PMID 17255364]; ATP5F1A (IntAct) [PMID 15047060]; AURKB (BioGRID) [PMID 31586073]; AZGP1 (BioGRID) [PMID 24981860]; BAG3 (BioGRID) [PMID 23824909]; BAP1 (BioGRID) [PMID 35446349]; BASP1 (BioGRID) [PMID 24981860]; BCAR3 (IntAct) [PMID 17353931]; BCL6 (BioGRID) [PMID 35008187]; BICD1 (BioGRID) [PMID 28718761]; BICD2 (BioGRID) [PMID 28718761]; BIRC3 (BioGRID) [PMID 30948266]; BLMH (BioGRID) [PMID 24981860]; BRD4 (BioGRID) [PMID 32416067]; BTF3 (BioGRID) [PMID 33644029].
ANXA2 interacts with BTRC (BioGRID) [PMID 36199071]; C16orf87 (IntAct) [PMID 30021884]; CACYBP (BioGRID) [PMID 26344197]; CALML5 (BioGRID) [PMID 24981860]; CASP14 (BioGRID) [PMID 24981860]; CAV2 (IntAct) [PMID 22301157]; CAVIN2 (IntAct/BioGRID) [PMID 30021884]; CBLL1 (BioGRID) [PMID 31952268]; CCAT1 (BioGRID) [PMID 34431227]; CCDC32 (BioGRID) [PMID 21963895]; CCDC8 (BioGRID) [PMID 24711643]; CCNF (BioGRID) [PMID 36114006]; CCNH (HPRD) [PMID 8521818]; CCR10 (IntAct) [PMID 26941067]; CD274 (BioGRID) [PMID 32941674]; CD4 (IntAct/BioGRID) [PMID 15047060]; CD99 (BIND/BioGRID/HPRD) [PMID 15388255]; CDC42 (BioGRID/HPRD) [PMID 17254974, 31871319]; CDC73 (BioGRID) [PMID 27462432]; CDH1 (BioGRID) [PMID 25468996]; CDK2 (BioGRID) [PMID 21319273]; CDK7 (BioGRID/HPRD) [PMID 8521818, 8692841]; CDK9 (BioGRID) [PMID 9184228, 26209609]; CDSN (BioGRID) [PMID 24981860]; CEACAM1 (BioGRID/HPRD) [PMID 14522961].
ANXA2 interacts with CFTR (IntAct) [PMID 29924966, 36012204]; CHD3 (BioGRID) [PMID 28977666]; CHD4 (BioGRID) [PMID 28977666]; CHMP4B (BioGRID) [PMID 31586073]; CHMP4C (BioGRID) [PMID 31586073]; CHRM2 (IntAct/BioGRID) [PMID 30021884]; CIC (BioGRID) [PMID 29844126]; CIT (BioGRID) [PMID 31586073]; CKAP4 (BioGRID) [PMID 35977942]; COL1A1 (IntAct) [PMID 26848503]; CSAG1 (IntAct) [PMID 32761762]; CSAG2 (IntAct) [PMID 32761762]; CSAG3 (IntAct) [PMID 32761762]; CSTA (BioGRID) [PMID 24981860]; CTBP1 (IntAct) [PMID 31041561]; CTSB (BioGRID/HPRD) [PMID 10777578, 26208400]; CTSD (BioGRID) [PMID 35831314]; CTSS (BioGRID) [PMID 21963895]; CTTN (IntAct) [PMID 28877994]; CUL2 (IntAct/BioGRID) [PMID 21145461]; CUL7 (BioGRID) [PMID 24711643]; CYLD (BioGRID) [PMID 27591049]; DBN1 (IntAct/BioGRID) [PMID 26496610]; DCAF4L2 (BioGRID) [PMID 27158335]; DDX24 (BioGRID) [PMID 35864588].
ANXA2 interacts with DDX39B (BioGRID) [PMID 32989256, 35973989]; DDX3X (IntAct) [PMID 15047060]; DDX5 (IntAct) [PMID 15047060]; DHRS2 (IntAct) [PMID 15047060]; DISC1 (IntAct/BioGRID) [PMID 29961565]; DLST (IntAct/BioGRID) [PMID 29128334]; DNAJC7 (BioGRID) [PMID 35831314]; DNAJC8 (BioGRID) [PMID 22863883]; DOCK8 (IntAct/BioGRID) [PMID 32203420]; DSC1 (BioGRID) [PMID 24981860]; DSG1 (BioGRID) [PMID 24981860]; DSP (BioGRID) [PMID 24981860]; DVL2 (BioGRID) [PMID 36398662]; DYNC1LI1 (BioGRID) [PMID 28718761]; DYNC1LI2 (BioGRID) [PMID 28718761]; DYNLT1 (BioGRID) [PMID 28718761]; DYSF (HPRD) [PMID 14506282]; ECT2 (BioGRID) [PMID 31586073]; EEF1A1 (BioGRID) [PMID 35831314]; EEF1B2 (IntAct) [PMID 15047060]; EFEMP1 (BioGRID) [PMID 27777122]; EFTUD2 (BioGRID) [PMID 28515276]; EGFR (IntAct/BioGRID) [PMID 25136068, 26320552, 35384245]; EIF1B (IntAct) [PMID 17353931]; EIF3B (IntAct) [PMID 15047060].
ANXA2 interacts with EIF3C (IntAct) [PMID 15047060]; EIF3D (IntAct) [PMID 15047060]; EIF3E (IntAct) [PMID 15047060]; EIF3F (BioGRID) [PMID 31527668]; EIF3I (IntAct) [PMID 15047060]; EIF3K (IntAct) [PMID 15047060]; EIF3M (IntAct) [PMID 15047060]; EIF4A2 (IntAct) [PMID 15047060]; EIF4ENIF1 (BioGRID) [PMID 34133714]; EIF6 (IntAct) [PMID 17353931]; ELMO1 (IntAct) [PMID 30853625]; EMC1 (BioGRID) [PMID 27342126]; ENO1 (IntAct) [PMID 15047060]; EP300 (BioGRID) [PMID 16051665]; ERBB2 (IntAct) [PMID 24189400]; ERBB3 (IntAct/BioGRID) [PMID 24189400]; ERRFI1 (IntAct/BioGRID) [PMID 24189400]; ESR1 (IntAct/BioGRID) [PMID 21182205, 33731348]; ESRRB (BioGRID) [PMID 24189400]; EWSR1 (BioGRID) [PMID 24999758, 26344197]; EZH2 (BioGRID) [PMID 36517590]; FABP5 (BioGRID) [PMID 24981860]; FANCD2 (BioGRID) [PMID 31180492]; FARSB (IntAct) [PMID 15047060]; FBXL12 (BioGRID) [PMID 26124079].
ANXA2 interacts with FGD5 (BioGRID) [PMID 33762435]; FLG (BioGRID) [PMID 24981860]; FLG2 (BioGRID) [PMID 24981860]; FLNA (IntAct/BioGRID) [PMID 26496610]; FLT1 (IntAct) [PMID 23063127]; FN1 (IntAct/BioGRID) [PMID 19738201]; FOLR1 (BioGRID) [PMID 34185411]; FTSJ1 (IntAct) [PMID 17353931]; FUBP1 (BioGRID) [PMID 26344197]; FZR1 (BioGRID) [PMID 33306668]; GABARAPL1 (IntAct) [PMID 20562859]; GABARAPL2 (IntAct) [PMID 17353931]; GALE (BioGRID) [PMID 27684187]; GAPDH (IntAct) [PMID 15047060]; GGCT (BioGRID) [PMID 24981860]; GH1 (IntAct) [PMID 17353931]; GNAI2 (IntAct) [PMID 15047060]; GRB2 (IntAct/BioGRID/HPRD) [PMID 7510700, 9565634, 12577067, 19380743, 31980649]; GRN (IntAct) [PMID 26370502]; GSDMA (BioGRID) [PMID 24981860]; GSK3B (BioGRID) [PMID 30711629]; H2AX (IntAct/BioGRID) [PMID 20000738]; H2BC10 (IntAct) [PMID 15047060]; H2BC4 (IntAct) [PMID 15047060]; H2BC6 (IntAct) [PMID 15047060].
ANXA2 interacts with H2BC7 (IntAct) [PMID 15047060]; H2BC8 (IntAct) [PMID 15047060]; H4C1 (BioGRID) [PMID 30804502]; H4C11 (BioGRID) [PMID 30804502]; H4C12 (BioGRID) [PMID 30804502]; H4C13 (BioGRID) [PMID 30804502]; H4C14 (BioGRID) [PMID 30804502]; H4C15 (BioGRID) [PMID 30804502]; H4C16 (BioGRID) [PMID 30804502]; H4C2 (BioGRID) [PMID 30804502]; H4C3 (BioGRID) [PMID 30804502]; H4C4 (BioGRID) [PMID 30804502]; H4C5 (BioGRID) [PMID 30804502]; H4C6 (BioGRID) [PMID 30804502]; H4C8 (BioGRID) [PMID 30804502]; H4C9 (BioGRID) [PMID 30804502]; HDAC6 (BioGRID) [PMID 35676659]; HEXIM1 (BioGRID) [PMID 29845934]; HLA-B (IntAct) [PMID 17353931]; HLTF (BioGRID) [PMID 35831314]; HMGA1 (IntAct/BioGRID) [PMID 18850631]; HMGB1 (IntAct/BioGRID) [PMID 29721183]; HMGN3 (IntAct/BioGRID) [PMID 30021884]; HNF1A (BioGRID) [PMID 18160415]; HNRNPA1 (IntAct/BioGRID) [PMID 15047060, 25324306].
ANXA2 interacts with HNRNPA2B1 (IntAct/BioGRID) [PMID 15047060, 35831314]; HNRNPCL2 (IntAct/BioGRID) [PMID 30021884]; HNRNPD (IntAct) [PMID 15047060]; HNRNPH1 (IntAct) [PMID 15047060]; HNRNPL (BioGRID) [PMID 35831314]; HOOK1 (BioGRID) [PMID 28718761]; HSD17B10 (IntAct/BioGRID) [PMID 29128334]; HSP90AA1 (IntAct) [PMID 15047060]; HSP90AB1 (IntAct) [PMID 15047060]; HSPA1A (BioGRID) [PMID 32687490]; HSPA1B (BioGRID) [PMID 32687490]; HSPA5 (BioGRID) [PMID 36042349]; HSPA7 (BioGRID) [PMID 32687490]; HSPA8 (IntAct/BioGRID) [PMID 15047060, 32687490]; HSPD1 (IntAct) [PMID 15047060]; IKBKE (IntAct) [PMID 17353931]; INSIG1 (BioGRID) [PMID 32322062]; INSIG2 (BioGRID) [PMID 32322062]; IQCB1 (IntAct/BioGRID) [PMID 21565611]; IQGAP1 (IntAct/BioGRID) [PMID 26496610]; ISG15 (BioGRID) [PMID 16009940]; ITGA4 (BioGRID) [PMID 22623428]; ITSN1 (IntAct) [PMID 31160551]; JUN (IntAct) [PMID 25609649]; JUP (BioGRID) [PMID 24981860].
ANXA2 interacts with KAT6A (BioGRID) [PMID 36180891]; KIF14 (BioGRID) [PMID 31586073]; KIF20A (BioGRID) [PMID 31586073]; KIF23 (BioGRID) [PMID 31586073]; KLHL42 (IntAct/BioGRID) [PMID 28514442]; KPLCE (BioGRID) [PMID 24981860]; KPNB1 (IntAct) [PMID 15047060]; KPRP (BioGRID) [PMID 24981860]; KRT17 (BioGRID) [PMID 29859926]; KRT8 (BioGRID) [PMID 35977942]; LCK (IntAct) [PMID 15047060]; LGALS1 (BioGRID) [PMID 26344197]; LGALS13 (HPRD) [PMID 15009185]; LGALS7 (BioGRID) [PMID 24981860]; LGALS7B (BioGRID) [PMID 24981860]; LGALS8 (BioGRID) [PMID 34225486]; LIMA1 (IntAct/BioGRID) [PMID 26496610]; LINC00941 (BioGRID) [PMID 35977942]; LINC01554 (BioGRID) [PMID 30809309]; LRPPRC (IntAct) [PMID 15047060]; LRRC31 (BioGRID) [PMID 33005030]; LRRK2 (IntAct) [PMID 31046837]; LYPLA1 (HPRD) [PMID 1531641]; MACROH2A1 (BioGRID) [PMID 28242625]; MAP1LC3B (BioGRID) [PMID 33545068].
ANXA2 interacts with MAP1S (IntAct/BioGRID) [PMID 24366813]; MAP3K4 (IntAct/HPRD) [PMID 15601262, 15881658]; MAPT (IntAct) [PMID 21339331, 29636414, 35063084]; MAU2 (BioGRID) [PMID 31010829]; MCC (IntAct) [PMID 17353931]; MCM2 (BioGRID) [PMID 25963833]; MCM5 (BioGRID) [PMID 25963833]; METTL14 (IntAct/BioGRID) [PMID 29507755]; METTL3 (IntAct/BioGRID) [PMID 29507755]; MGMT (BioGRID) [PMID 16226712]; MICALL2 (BioGRID) [PMID 36307841]; MID1 (BioGRID) [PMID 18172692]; MISP (BioGRID) [PMID 33961781]; MLH1 (IntAct/BioGRID) [PMID 20706999]; MME (IntAct) [PMID 15047060]; MMGT1 (BioGRID) [PMID 27342126]; MMP2 (IntAct) [PMID 31210752]; MOK (IntAct/BioGRID) [PMID 30021884]; MSX2 (BioGRID) [PMID 35356984]; MTDH (BioGRID) [PMID 22199357]; MYC (IntAct/BioGRID) [PMID 21150319, 30081903, 35013218, 36424410]; MYH9 (IntAct/BioGRID) [PMID 26496610]; MYL12A (IntAct) [PMID 15047060]; MYL6 (IntAct) [PMID 15047060]; MYO18A (IntAct/BioGRID) [PMID 26496610].
ANXA2 interacts with MYO19 (IntAct/BioGRID) [PMID 26496610]; MYOC (BioGRID/HPRD) [PMID 16289162]; NAPA (IntAct) [PMID 28877994]; NAPG (IntAct) [PMID 28877994]; NCAPD3 (IntAct) [PMID 29028794]; NCBP2 (IntAct) [PMID 32960270]; NCBP3 (IntAct) [PMID 32960270]; NCKAP1L (BioGRID) [PMID 26344197]; NCL (IntAct) [PMID 15047060]; NCOA3 (BioGRID) [PMID 16051665]; NEDD4 (IntAct/BioGRID) [PMID 24981860]; NEDD4L (BioGRID) [PMID 35977942]; NEK2 (BioGRID) [PMID 29863498]; NFKB1 (IntAct/BioGRID) [PMID 25609649, 36096861]; NHERF2 (IntAct) [PMID 22587461]; NIN (BioGRID) [PMID 28718761]; NIPBL (BioGRID) [PMID 31010829]; NLRP7 (BioGRID) [PMID 33838681]; NMRAL1 (BioGRID) [PMID 31796584]; NOD2 (BioGRID) [PMID 27812135]; NPM1 (IntAct/BioGRID) [PMID 15047060, 23402259, 25349213]; NTRK1 (BioGRID) [PMID 25921289]; NUDCD2 (BioGRID) [PMID 32665550]; OBSL1 (BioGRID) [PMID 24711643]; OGDH (BioGRID) [PMID 21963895].
ANXA2 interacts with PAK2 (IntAct) [PMID 17353931]; PALMD (IntAct/BioGRID) [PMID 30021884]; PCBP2 (BioGRID) [PMID 26344197]; PCDH7 (BioGRID) [PMID 36762613]; PCNA (IntAct/BioGRID) [PMID 12171929, 20849852, 26030842]; PCSK9 (IntAct) [PMID 18799458]; PDCD6 (BioGRID) [PMID 26344197]; PDHA1 (IntAct/BioGRID) [PMID 29128334]; PDIA3 (BioGRID) [PMID 35831314]; PDS5A (BioGRID) [PMID 31010829]; PDS5B (BioGRID) [PMID 31010829]; PEBP1 (IntAct/BioGRID) [PMID 31980649]; PEPD (BioGRID) [PMID 35831314]; PFN1 (BioGRID) [PMID 35831314]; PGR (IntAct) [PMID 33846359]; PHB1 (IntAct/BioGRID/HPRD) [PMID 12628297, 15047060, 27025967]; PHGDH (IntAct) [PMID 28877994]; PIAS1 (BioGRID) [PMID 34537242]; PIH1D1 (BioGRID) [PMID 28515276]; PKP1 (BioGRID) [PMID 24981860]; PLA1A (HPRD) [PMID 1531641]; PLA2G4A (BioGRID) [PMID 14599294, 18065419]; PLAT (BioGRID/HPRD) [PMID 12468550]; PLEKHA4 (BioGRID) [PMID 31091453]; PLEKHA7 (IntAct) [PMID 28877994].
ANXA2 interacts with PLG (HPRD) [PMID 10077593]; PMAIP1 (BioGRID) [PMID 32913203]; PML (BioGRID) [PMID 34795231]; POC5 (IntAct) [PMID 30845169]; POT1 (IntAct/BioGRID) [PMID 21044950]; PPM1B (IntAct/BioGRID) [PMID 17353931]; PPP1CB (IntAct/BioGRID) [PMID 26496610]; PPP2R1A (BioGRID) [PMID 18172692]; PPP2R2B (IntAct) [PMID 19156129]; PPT1 (BioGRID) [PMID 26217791]; PRC1 (BioGRID) [PMID 31586073]; PRDX2 (BioGRID) [PMID 26344197]; PRKCA (HPRD) [PMID 2946940]; PRKCB (HPRD) [PMID 8898866]; PRKCZ (BioGRID) [PMID 29491746]; PRKDC (IntAct/BioGRID) [PMID 30021884]; PRKN (BioGRID) [PMID 24244333, 35256949, 35987950]; PRMT1 (BioGRID) [PMID 34728620]; PRPF8 (IntAct/BioGRID) [PMID 28515276, 30021884]; PTBP3 (IntAct) [PMID 22575643]; PTEN (BioGRID) [PMID 26561776]; PTK2 (IntAct/BioGRID) [PMID 30021884]; PTPN11 (BioGRID) [PMID 9565634, 17395158]; PXN (BIND) [PMID 15163412]; RAB11A (BioGRID) [PMID 37232246].
ANXA2 interacts with RAB14 (BioGRID) [PMID 18332131]; RAB1A (BioGRID) [PMID 35831314]; RAB7A (BioGRID) [PMID 26344197]; RAC1 (IntAct/BioGRID) [PMID 31980649]; RACK1 (IntAct/BioGRID) [PMID 15047060, 22939629, 35831314]; RAF1 (BioGRID) [PMID 36244648]; RAN (IntAct) [PMID 15047060]; RANBP9 (BioGRID) [PMID 34383978]; RARA (BioGRID) [PMID 23402259, 25349213]; RBM39 (BioGRID) [PMID 28302793]; RECQL4 (BioGRID) [PMID 29229926]; RELA (BioGRID) [PMID 36096861]; RHOA (BioGRID) [PMID 31871319]; RHOB (BioGRID) [PMID 31871319]; RHOC (BioGRID) [PMID 31871319]; RIGI (BioGRID) [PMID 32513696]; RIN3 (IntAct/BioGRID) [PMID 32552912]; RNF113A (BioGRID) [PMID 35819319]; RNF208 (BioGRID) [PMID 31862882]; RNF8 (BioGRID) [PMID 35831895]; RNLS (IntAct) [PMID 30456273]; RPA1 (BioGRID) [PMID 24332808]; RPA2 (BioGRID) [PMID 24332808]; RPA3 (BioGRID) [PMID 24332808]; RPL11 (IntAct/BioGRID) [PMID 15047060, 22939629].
ANXA2 interacts with RPL18 (IntAct) [PMID 15047060]; RPL22 (IntAct) [PMID 15047060]; RPL7 (IntAct) [PMID 15047060]; RPL7A (IntAct) [PMID 15047060]; RPLP0 (IntAct) [PMID 15047060]; RPLP1 (IntAct) [PMID 15047060]; RPN1 (IntAct) [PMID 28877994]; RPRD1B (IntAct) [PMID 28877994]; RPS10 (IntAct) [PMID 15047060]; RPS12 (IntAct) [PMID 15047060]; RPS13 (IntAct/BioGRID) [PMID 15047060, 22939629]; RPS18 (IntAct) [PMID 15047060]; RPS19 (IntAct) [PMID 15047060]; RPS2 (BioGRID) [PMID 21963895]; RPS24 (IntAct) [PMID 15047060]; RPS27A (BioGRID) [PMID 35831314]; RPS3A (IntAct) [PMID 15047060]; RPS4X (IntAct) [PMID 15047060]; RPS6KB2 (BioGRID) [PMID 25324306]; RPS7 (IntAct) [PMID 15047060]; RPS8 (IntAct) [PMID 15047060]; RPS9 (IntAct) [PMID 15047060]; RPSA (IntAct) [PMID 15047060, 28877994]; RRBP1 (IntAct) [PMID 28877994]; RSC1A1 (BioGRID) [PMID 27555600].
ANXA2 interacts with RSPRY1 (IntAct) [PMID 28877994]; S100A10 (IntAct/BioGRID/HPRD) [PMID 8898866, 9886297, 12660155, 14599294, 18065419, 18434302 and 9 more]; S100A14 (BioGRID) [PMID 24981860]; S100A4 (HPRD) [PMID 15788416]; S100A6 (HPRD) [PMID 1999197]; S100A7 (BioGRID) [PMID 24981860]; S100A8 (BioGRID) [PMID 24981860]; SAFB (IntAct) [PMID 28877994]; SAMD12 (BioGRID) [PMID 31406141]; SDC4 (IntAct) [PMID 28877994]; SEC13 (IntAct) [PMID 28877994]; SEC23A (IntAct) [PMID 28877994]; SEC23B (IntAct) [PMID 28877994]; SEC24C (IntAct) [PMID 28877994]; SEH1L (IntAct) [PMID 28877994]; SEMA7A (IntAct) [PMID 28877994]; SEPHS1 (IntAct) [PMID 28877994]; SEPTIN2 (IntAct) [PMID 28877994]; SEPTIN7 (IntAct) [PMID 28877994]; SERPINB12 (BioGRID) [PMID 24981860]; SERPINB3 (BioGRID) [PMID 24981860]; SERPINH1 (IntAct) [PMID 28877994]; SET (IntAct) [PMID 28877994]; SETD1A (IntAct) [PMID 28877994]; SETD7 (IntAct/BioGRID) [PMID 24981860].
ANXA2 interacts with SF1 (IntAct) [PMID 28877994]; SFPQ (IntAct) [PMID 28877994]; SGF29 (IntAct) [PMID 28877994]; SGTA (IntAct) [PMID 28877994]; SH2D3C (IntAct/BioGRID) [PMID 31980649]; SH3GL1 (IntAct) [PMID 28877994]; SH3KBP1 (IntAct) [PMID 28877994]; SHC1 (BioGRID) [PMID 19380743]; SHKBP1 (IntAct) [PMID 28877994]; SIPA1L3 (IntAct) [PMID 28877994]; SIRT6 (BioGRID) [PMID 24169447]; SLBP (IntAct) [PMID 28877994]; SLC26A4-AS1 (BioGRID) [PMID 32939012]; SLFN11 (BioGRID) [PMID 33863777]; SMC3 (BioGRID) [PMID 31010829]; SMN1 (IntAct/BioGRID) [PMID 28877994, 30165668]; SMN2 (IntAct/BioGRID) [PMID 28877994, 30165668]; SMTN (IntAct) [PMID 28877994]; SNCA (BioGRID) [PMID 36634849]; SNRNP70 (IntAct) [PMID 28877994]; SNW1 (IntAct) [PMID 28877994]; SNX17 (BioGRID) [PMID 21963895]; SNX9 (IntAct) [PMID 28877994]; SOAT1 (IntAct/BioGRID) [PMID 29128334]; SORBS1 (IntAct) [PMID 28877994].
ANXA2 interacts with SORBS2 (IntAct) [PMID 28877994]; SOS1 (BioGRID) [PMID 7510700]; SOX2 (BioGRID) [PMID 21280222]; SP1 (BioGRID) [PMID 22266860]; SPINT1 (IntAct) [PMID 28877994]; SPOP (BioGRID) [PMID 32905556]; SPRR2E (BioGRID) [PMID 24981860]; SPRTN (BioGRID) [PMID 23254330, 33567341]; SPTAN1 (IntAct) [PMID 28877994]; SPTBN1 (IntAct) [PMID 28877994]; SQSTM1 (IntAct) [PMID 28877994]; SRC (IntAct/BioGRID/HPRD) [PMID 11106497, 28877994, 35831314]; SRRM2 (IntAct) [PMID 28877994]; SRRT (IntAct) [PMID 28877994]; SSR1 (IntAct) [PMID 28877994]; SSRP1 (IntAct) [PMID 15047060]; STAG1 (BioGRID) [PMID 31010829]; STAT3 (BioGRID) [PMID 23691485]; STAT6 (BioGRID) [PMID 20121258]; STC2 (IntAct/BioGRID) [PMID 30021884]; STOML2 (IntAct) [PMID 28877994]; STON2 (IntAct) [PMID 28877994]; SYNCRIP (BioGRID) [PMID 35831314]; SYNPO (IntAct/BioGRID) [PMID 26496610]; SYTL2 (IntAct/BioGRID) [PMID 30021884].
ANXA2 interacts with TAF15 (BioGRID) [PMID 35831314]; TCEAL8 (BioGRID) [PMID 33961781]; TENT2 (BioGRID) [PMID 21963895]; TERF1 (IntAct/BioGRID) [PMID 21044950]; TERT (BioGRID) [PMID 23741361]; TET2 (BioGRID) [PMID 29735542]; TFEB (BioGRID) [PMID 33414451]; TGM3 (BioGRID) [PMID 24981860]; TIFAB (IntAct) [PMID 32101751]; TMPO (BioGRID) [PMID 28902428]; TNC (BioGRID) [PMID 7518469]; TNFAIP8L1 (BioGRID) [PMID 35152003]; TNIK (IntAct) [PMID 17353931]; TNPO1 (IntAct) [PMID 15047060]; TP53 (BioGRID) [PMID 9315650, 32807901]; TRAF6 (IntAct) [PMID 17353931]; TRIM21 (BioGRID) [PMID 33414451]; TRIM25 (BioGRID) [PMID 29117863]; TRIM26 (BioGRID) [PMID 33869196]; TRIM27 (BioGRID) [PMID 35977942]; TRIM33 (BioGRID) [PMID 36096861]; TRIM37 (BioGRID) [PMID 33194618]; TRIM59 (BioGRID) [PMID 30585270]; TRIM67 (BioGRID) [PMID 36215168]; TRPV5 (BioGRID/HPRD) [PMID 12660155].
ANXA2 interacts with TRPV6 (HPRD) [PMID 12660155]; TTLL7 (IntAct/BioGRID) [PMID 30021884]; TUBA1A (IntAct) [PMID 15047060]; TUBB (IntAct) [PMID 15047060]; TXNRD1 (BioGRID) [PMID 35831314]; U2AF2 (BioGRID) [PMID 26641092]; UBA52 (BioGRID) [PMID 35831314]; UBB (IntAct/BioGRID) [PMID 15047060, 35831314]; UBC (BioGRID) [PMID 35831314]; UBE2A (BioGRID) [PMID 28031328]; UBE3A (BioGRID) [PMID 16051665]; UBQLN2 (BioGRID) [PMID 30442662]; USP2 (BioGRID) [PMID 33074477]; VCAM1 (IntAct/BioGRID) [PMID 19738201, 22623428]; VCL (BIND) [PMID 15163412]; VCP (BioGRID) [PMID 23383273, 35562734]; VDAC1 (IntAct) [PMID 15047060]; VDAC2 (IntAct) [PMID 15047060]; VDAC3 (IntAct) [PMID 15047060]; VHL (IntAct) [PMID 17353931]; VIM (IntAct) [PMID 15047060]; VIRMA (BioGRID) [PMID 29507755]; WDR76 (BioGRID) [PMID 31353912]; WEE2-AS1 (BioGRID) [PMID 36123327]; WFDC2 (IntAct) [PMID 25362534, 31210752].
ANXA2 interacts with WRAP73 (IntAct/BioGRID) [PMID 24981860]; WTAP (IntAct/BioGRID) [PMID 29507755]; WWOX (BioGRID) [PMID 24550385]; WWP2 (BioGRID) [PMID 31048545]; YBX1 (IntAct) [PMID 15047060]; YWHAQ (BioGRID) [PMID 15161933]; YWHAZ (IntAct) [PMID 15161933]; ZBTB4 (BioGRID) [PMID 21963895]; ZC3H18 (BioGRID) [PMID 29298432]; ZNF598 (BioGRID) [PMID 28685749]; ZRANB1 (BioGRID) [PMID 35944360]; ZUP1 (BioGRID) [PMID 29563501].
ANXA2 is affected by calcium(2+) (IntAct) [PMID 3126079, 9223619, 9836589, 9886297, 11917092, 14506282 and 7 more].
ANXA2 is in a complex with ABCB1 (CORUM) [PMID 27754360]; AHNAK (IntAct/CORUM) [PMID 3126079, 9886297, 11917092, 14681455, 22940583, 23275167 and 1 more]; HLTF (IntAct) [PMID 3126079, 9886297, 11917092, 14681455]; PCSK9 (IntAct) [PMID 14681455, 18799458, 22848640, 24808179]; RACK1 (CORUM) [PMID 27754360]; S100A10 (IntAct) [PMID 3126079, 9223619, 9836589, 9886297, 11917092, 14681455 and 4 more]; SRC (CORUM) [PMID 27754360].